GO term: phosphatidylinositol diacylglycerol-lyase activity
Species: Danio rerio
Database: Gene Ontology annotations
Description: Catalysis of the reaction: 1-phosphatidyl-1D-myo-inositol = D-myo-inositol 1,2-cyclic phosphate + diacylglycerol.
Identifier: GO:0004436
Synonyms: 1-phosphatidylinositol phosphodiesterase activity
Parent terms: is a phosphorus-oxygen lyase activity
Aspect: molecular function
Evidence codes: IEA electronic annotation

Genes annotated directly (2):
- si:dkey-266f7.9 (si:dkey-266f7.9): enables, IEA
- si:dkey-152b24.7 (si:dkey-152b24.7): enables, IEA
